Organism: Caenorhabditis elegans
Source: WormEnrichr library PPI Hubs BioGRID 2018
Set type: interaction partners of the named gene

Genes (24):
C18B2.4, ceh-40, dcn-1, exc-7, F20B10.3, fkh-2, ikb-1, mei-2, mel-26, mpk-1, mxt-1, nspb-12, pat-12, piki-1, scrm-5, scrm-7, scrm-8, serp-1.1, sex-1, snx-1, sup-12, T25E4.1, tdpt-1, vab-3

Gene set: R02F2.5
